Organism: Homo sapiens
Source: Probes & Drugs

Targets (12):
- HDA106: biochemical pActivity 6.52
- HDAC1 (histone deacetylase 1): biochemical pActivity 6.6
- HDAC10 (histone deacetylase 10): biochemical pActivity 6.32; cellular pActivity 5.66
- HDAC11 (histone deacetylase 11): biochemical pActivity 6.32; cellular pActivity 5.66
- HDAC2 (histone deacetylase 2): biochemical pActivity 6.6
- HDAC3 (histone deacetylase 3): biochemical pActivity 6.6
- HDAC4 (histone deacetylase 4): biochemical pActivity 6.6
- HDAC5 (histone deacetylase 5): biochemical pActivity 6.6
- HDAC6 (histone deacetylase 6): biochemical pActivity 6.32; cellular pActivity 5.66
- HDAC7 (histone deacetylase 7): biochemical pActivity 6.6
- HDAC8 (histone deacetylase 8): biochemical pActivity 6.32; cellular pActivity 5.66
- HDAC9 (histone deacetylase 9): biochemical pActivity 6.32; cellular pActivity 5.66

Compound: PD129268
